Gene list: NCI-H1568
Species: Homo sapiens
Database: Enrichr library DepMap WG CRISPR Screens Broad CellLines 2019
Set type: genes whose CRISPR knockout reduces the fitness of a cancer cell line
Resource: https://depmap.org/

Genes (401):
LTB4R2, KRTAP9-2, ZNHIT1, MSL1, HSPA8, COG6, ATP5F1A, RAC3, KMT2D, TMEM41B, YME1L1, CEP68, RFK, TFG, OR1E2, WDR88, IL6R, KRT18, PTP4A1, H2AJ, CHRND, RRAGA, BOLA2, HAX1, CPAMD8,
PRSS50, RBM33, TADA2B, ATP5MG, CDC25A, STX4, TSC22D2, DNAJB12, DDRGK1, SAFB, ATXN7L3, IGSF3, IWS1, EXOC2, CCP110, LIN37, IER3IP1, UBE2Z, OPA1, ACLY, COG7, SCNM1, DHX38, OR7G2, NGLY1,
ATP5PF, DERL2, UBIAD1, NOA1, LCE3A, KAT7, ATIC, CAB39, H2BC18, SLC4A5, CCNC, WDR54, RAB11A, MAP3K7, CDH5, H2BC10, RBSN, DROSHA, FGFR1OP2, HS6ST1, KRAS, KXD1, SPICE1, RBM5, TMED10,
KMT2A, CTSK, RAD1, MOK, KNG1, EGLN1, UBE4B, LURAP1, DET1, NRBF2, MRM2, CEP97, NSRP1, SYVN1, HMMR, SAMD4A, GON4L, RHEB, DIDO1, ATP1B3, ZNF728, TRAF2, BHLHA15, MINDY1, TRIT1,
OGDH, FOXM1, BCL2L2, CAND1, SUZ12, LYSMD1, ALG12, NAA30, SREK1, NBPF6, SMIM7, FMO1, SV2A, MARCHF5, CENPL, UBE2G2, ZSWIM8, DDX39B, RFFL, GPI, SPDYE1, SMUG1, FAM219A, MTERF4, FBXO7,
MACIR, NAGLU, FBXL5, CTXN1, TAF3, CRAMP1, ATP5PO, NIPBL, USP17L5, RRAGC, CRTC3, ZNF24, WASHC2C, MTRNR2L1, SMURF1, PPP2R2A, SAP130, CYB5R4, PSAT1, TOMM70, CYP4F11, CHTOP, AGBL4, VPS54, TOX4,
MINDY2, DDX19B, PGP, NDUFB3, ELAVL1, MEX3A, FLG2, PXN, STXBP3, COA6, SMAD6, MEN1, VPS39, CCDC137, PSMF1, LIN54, AP1G2, ACTR3, MIMS1, STK40, CASC3, HAO2, DNAJA1, MED31, ZNF143,
USP19, UQCC2, TAF6L, CNTNAP1, CDK13, EED, SPNS1, WARS2, CDC42SE1, NSUN4, CD2BP2, REXO2, NFYA, HYDIN, FOXL2, CERS2, ADAR, SRD5A3, EPC1, DNAJC30, COQ5, DLG5, MYCBP, BRAT1, UBE2Q1,
TUBD1, COA3, SGCE, TTC5, CENPF, ACAD9, PIP4K2C, PMM2, CTU1, PTAR1, PPCDC, PPIAL4G, APC, EIPR1, SPAG5, ATP5PB, TFAP2C, ABHD17A, SOS1, CSDE1, CDK5RAP2, ZNF658, MEAF6, TVP23C, ALX3,
USP4, ARPC2, ARHGAP23, PRR22, NDUFS3, ADNP, PTMA, ADSS2, KRT17, KCNA10, ATP6V0D1, H4C15, PAXIP1, NDUFS1, MRPL44, CEP250, PTCD1, MYB, PRUNE1, LGALS9B, VPS52, WDR59, TRIM9, MTMR3, OTX1,
ASPM, ITGA9, COG5, RHOA, LRRC15, GOLPH3L, SPG21, DDN, USH1G, CENPP, LUC7L2, RAB10, TIPE2, GATA3, KRTAP9-4, TADA1, LAMTOR1, H2AC18, ZNF622, DDX17, RING1, SLC4A7, ANKS6, BORCS5, LRWD1,
RNF31, NPIPB5, MRPL24, GRHL2, SPRR2G, TRIM49C, ADAMTSL4, RPUSD3, BLTP2, CAMLG, CHTF18, GOLGA8N, E2F1, NPIPA5, RFX5, COQ7, HNRNPCL1, UAP1, COX11, HSD3B7, RANBP3, GOSR1, FOXK1, ELP4, CIART,
GATAD2A, LCE1E, OGFR, DSCC1, TNPO1, SLC39A10, MGAT1, PRP4K, PCNT, CARS2, IRS2, TMEM127, HK2, SCAPER, OSBP, TRMT10C, TWF1, FRG1, SLMAP, NFATC2IP, VPS16, SOCS3, CKS1B, LAT, PIGS,
ZNF638, ARF6, CBFB, FCGR1BP, HIF1AN, NFE2L2, CEP152, IREB2, CS, KCTD10, BRD8, TMEM167A, AMBRA1, GTF2I, TULP1, KRT25, BIRC6, FEM1B, TEAD1, GABPB2, TLE3, TP53TG3C, PFDN4, SNRPB2, TUFM,
BRD2, RNF123, ARMC6, PFAS, RAD54L2, SNAP29, RNF103, TUBB4B, BRIP1, CPAP, NEMF, SH2B1, TFAP2D, TRIR, WASHC3, TMEM97, VGLL3, PAGR1, ELOF1, TYMS, TUBB4A, CLPB, WDR48, CDK12, CRTC2,
ANP32E, CIMAP3, SACK1D, FAM162B, HROB, CASTOR3P, JTB, CEP135, PITRM1, KMT2B, IMPDH1, CLK2, PALB2, INO80E, MAEA, DPM1, PDCL, PEX1, CWC25, SAA2, PPP1R14B, CCND3, COP1, TPM4, PPP6R3,
DTX2
